Organism: Homo sapiens
Source: Enrichr library Elsevier Pathway Collection
Set type: genes taking part in a curated pathway
Resource: http://www.transgene.ru/disease-pathways/

Genes (44):
- FOXP3 (forkhead box P3)
- GATA3 (GATA binding protein 3)
- IFNA1 (interferon alpha 1)
- IFNAR1 (interferon alpha and beta receptor subunit 1)
- IFNAR2 (interferon alpha and beta receptor subunit 2)
- IFNG (interferon gamma)
- IFNGR1 (interferon gamma receptor 1)
- IL10 (interleukin 10)
- IL12B (interleukin 12B)
- IL12RB1 (interleukin 12 receptor subunit beta 1)
- IL12RB2 (interleukin 12 receptor subunit beta 2)
- IL13 (interleukin 13)
- IL17A (interleukin 17A)
- IL17F (interleukin 17F)
- IL18 (interleukin 18)
- IL1B (interleukin 1 beta)
- IL1R1 (interleukin 1 receptor type 1)
- IL1RAP (interleukin 1 receptor accessory protein)
- IL21 (interleukin 21)
- IL22 (interleukin 22)
- IL23A (interleukin 23 subunit alpha)
- IL23R (interleukin 23 receptor)
- IL27 (interleukin 27)
- IL27RA (interleukin 27 receptor subunit alpha)
- IL4 (interleukin 4)
- IL6 (interleukin 6)
- IL6R (interleukin 6 receptor)
- JAK1 (Janus kinase 1)
- JAK2 (Janus kinase 2)
- MAP3K1 (mitogen-activated protein kinase kinase kinase 1)
- MYD88 (MYD88 innate immune signal transduction adaptor)
- PTGS2 (prostaglandin-endoperoxide synthase 2)
- PTPN6 (protein tyrosine phosphatase non-receptor type 6)
- RORC (RAR related orphan receptor C)
- RUNX3 (RUNX family transcription factor 3)
- SMAD3 (SMAD family member 3)
- STAT1 (signal transducer and activator of transcription 1)
- STAT3 (signal transducer and activator of transcription 3)
- STAT4 (signal transducer and activator of transcription 4)
- TBX21 (T-box transcription factor 21)
- TGFB1 (transforming growth factor beta 1)
- TGFBR1 (transforming growth factor beta receptor 1)
- TNF (tumor necrosis factor)
- TYK2 (tyrosine kinase 2)

Set: T-Cells Differentiation Block in Psoriasis
